# RNA phosphodiester bond hydrolysis endonucleolytic

Organism: Homo sapiens
Source: miEAA, miRPathDB GO Biological process mature

microRNAs (6):
- hsa-miR-524-5p
- hsa-miR-520d-5p
- hsa-miR-29a-3p
- hsa-miR-652-3p
- hsa-miR-31-3p
- hsa-miR-16-5p
